Organism: Homo sapiens
Source: ChEA3 tissue library, heart
Content: genes co-expressed with the factor in samples of this tissue

Co-expressed genes (300):
KRR1, UBXN2B, CEP97, RNF20, GABPA, ALG10B, CTDSPL2, MAPK14, INO80C, TBCEL, DR1, MCUR1, POLR3A, DPY19L3, CEP250, CCNT1, HEMK1, RORB, ZNF227, TUBGCP3, LINS1, ASPN, CELSR2, FKRP, ZNF365,
PLEKHA5, BTN2A2, CROCCP3, PTPRT, TRIM61, CHMP4C, CASP14, AP5B1, VDAC1P2, CTD-2161E19.1, FTH1P20, LRRC4B, EEF1A1P29, NME7, UBQLN1, MRPL30, UFD1, TKFC, ZNF587B, PLD2, STXBP1, C22orf39, GAPDHS, TNFSF4, RAB14,
HIRIP3, GLOD4, HDAC1, SLC7A2, DISP2, CASC3, EPRS1, ZNF609, DNAJC9, DVL2, LIN37, HELZ, RNF40, DNAJC7, DOCK1, CTB-63M22.1, STX12, SSX2IP, UBASH3B, MAFG, NF1, GLO1, WIZ, C1orf122, MOB1A,
C19orf47, C2orf92, RALB, SLC16A1, ARID1B, TUSC3, FRYL, FERMT2, MCM4, SCAP, PPP4R2, LRIG2, ARL2, CHP1, CCNL2, ZBTB38, SSR4, SBF2, SNF8, TRA2B, NUCKS1, ATP2B1, LETMD1, BIRC2, ZFP90,
MIEF1, SNRPE, CTDSPL, CPEB4, RMND5A, SERINC1, SMARCC2, NPIPA1, PARVA, HECTD4, CAMK2B, EIF3A, ZMYM2, MCM3, CORO1C, NR2C2, HNRNPM, RPL23, DDX17, PRRC2B, LATS1, SPG11, ZSCAN30, DMD, OGT,
SMC5, MAP3K2, NPHP3, ZNF33A, CTNNB1, ZDHHC17, TUT4, MKLN1, CCNT2, NKTR, BRD10, UBN2, ZFYVE16, ZNF776, CAPN7, PAN3, TNRC6A, RAPGEF2, TENT2, MAP1B, RNF19A, MAP4K3, MYSM1, TTC14, CLK4,
RBAK, AKAP11, FAM135A, HECTD1, ZNF431, MARCHF6, OTUD4, UBE4A, OGA, MPDZ, ICE2, SCAF11, ZNF594, KMT5B, ZMYM5, EPC2, EMSY, ZNF606, ZKSCAN8, DMTF1, AGO4, FOXN3, SLK, ZNF224, DIRAS1,
ANGEL2, N4BP2L2, ZNF510, PJA2, RUFY3, NAA16, ZFR, SEC14L1, NUFIP2, ZNF507, ATF7IP, ASH1L, SETDB2, ZNF12, ICA1L, ZMYND11, SOS1, C8orf44, DOP1A, USP45, CDK13, ZNF780B, DYRK1A, DDX6, MLH3,
VPS54, TRPM7, DDHD2, NCOA2, WARS1, BDP1, AGO3, SHMT2, XIAP, JMY, TSTD2, CHD6, KTN1, ZNF587, TANGO2, UBR1, TEAD1, ZBTB26, NHLRC3, SEPSECS, KIF21A, STAG1, VPS36, ATE1, SECISBP2L,
SOS2, ZNF17, NAPEPLD, ZNF577, MTMR9, FOXJ3, U2SURP, GCFC2, STK3, VPS8, DENND4C, ALS2, KBTBD2, ZFX, BMPR1A, ZNF562, ARFGEF1, ZNF585B, ARMC8, ATL2, SRSF3, NEK1, HACE1, ZMYM6, SENP7,
ZNF559, ATP11B, ABI2, PURB, ZNF518B, ELF2, MOB1B, PIK3R4, PCM1, ZNF426, ITCH, PRMT3, SPAG9, RSPH3, IBTK, CEP95, SEC24B, MTR, CHD2, RNPC3, TNKS, ICE1, TMEM106B, SLC25A36, GK5,
RUFY2, JMJD1C, DZIP3, MDM4, ANKRD17, SRSF1, PHC3, CEP43, GUF1, BRAF, KLF12, MSI2, BICRAL, TFDP2, KMT2E, CGGBP1, SETX, SNX13, ZNF615, EPM2AIP1, RP11-213G2.3, TRAPPC8, UBXN7, PDE8A, PHLDB2

Transcription factor: ZNF655 (zinc finger protein 655)
